Periodic paralysis with transient compartment-like syndrome
Homo sapiens, Orphanet rare diseases and associated genes

A rare genetic neuromuscular channelopathy characterized by normokalemic episodes of painful muscle cramping followed by progressive, permanent, flaccid weakness, triggered by stress, cold and exercise, associated with myopathic myopathy and painful acute edema with neuronal compression, foot drop and muscle degeneration when located in the tibialis anterior muscle group.

Identifier: ORPHA:397755
Parent terms: is a Neurological muscular channelopathy due to a genetic calcium channel defect; is a Genetic periodic paralysis; is a Periodic paralysis

Associated genes (1):
- CACNA1S (calcium voltage-gated channel subunit alpha1 S): disease-causing germline mutation(s), PMID:24240197
